response to fluid shear stress
Homo sapiens, miEAA, miRPathDB GO Biological process mature

microRNAs (18):
hsa-miR-126-3p, hsa-miR-128-3p, hsa-miR-135a-5p, hsa-miR-144-3p, hsa-miR-185-5p, hsa-miR-200b-3p, hsa-miR-200c-3p, hsa-miR-206, hsa-miR-21-5p, hsa-miR-214-3p, hsa-miR-23b-3p, hsa-miR-29a-3p, hsa-miR-29b-3p, hsa-miR-33a-5p, hsa-miR-33b-5p, hsa-miR-422a, hsa-miR-451a, hsa-miR-543
